# inositol diphosphate pentakisphosphate diphosphatase activity

Organism: Mus musculus
Source: Gene Ontology annotations
Aspect: molecular function
Evidence codes: IEA electronic annotation; ISO sequence orthology

Catalysis of the reaction: diphospho-1D-myo-inositol pentakisphosphate + H2O = 1D-myo-inositol hexakisphosphate + phosphate.

Genes annotated directly (1):
- Nudt3 (nudix hydrolase 3): enables, IEA; ISO

Further genes annotated to more specific terms (3):
Nudt10 Nudt11 Nudt4

Identifier: GO:0052842
Parent terms: is a diphosphoinositol-polyphosphate diphosphatase activity
Child terms with annotated genes: inositol-5-diphosphate-1,2,3,4,6-pentakisphosphate diphosphatase activity (4)
